Organism: Homo sapiens
Source: Rat Genome Database disease ontology annotations
Evidence codes: IAGP association of genotype and phenotype

Genes annotated directly (1):
- CPSF3 (cleavage and polyadenylation specific factor 3): IAGP from ClinVar; IAGP from OMIM; IAGP from ClinVar PMID:25741868; 1 more

Disease: neurodevelopmental disorder with microcephaly, hypotonia, nystagmus, and seizures
This disease is an autosomal recessive disorder characterized by global developmental delay and impaired intellectual development apparent from infancy. Affected individuals have hypotonia with poor or absent motor skills, feeding difficulties with poor overall growth, microcephaly, mild dysmorphic features, and early-onset seizures.
Identifier: DOID:9007416
Synonyms: NEDMHS
Parent terms: is a microcephaly; is a epilepsy; is a Neurodevelopmental Disorders; is a Muscle Hypotonia; is a congenital nystagmus
